Transcription factor: THAP3 (THAP domain containing 3)
Species: Homo sapiens
Database: ChEA3 tissue library, skin
Content: genes co-expressed with the factor in samples of this tissue

Co-expressed genes (300):
RP11-815I9.5, MTCO1P27, HMGB1P19, PATE3, CYP4A22, AC004920.2, SNRPGP9, ZNF286B, HIGD1AP1, HYAL3, RP11-640N20.1, NDUFA5P11, HHIPL2, KANSL2, LRRC74BNL, RPL12P20, NOC3L, RP11-1060J15.5, RP3-520B18.1, LY6G5B, AC011295.1, AC011290.5, RP11-158L12.2, CH17-39B16.1, NPRL2,
RP11-147I3.1, RP11-332O19.2, TAS2R13, COX4I1P1, RP1-290F12.3, SALL1, GLRXP1, AF013593.1, AC005776.1, SRIP2, NEURL1, OTULIN, RP11-834C11.7, CTC-534B23.1, SMAGP, MDH2, SLC35E4, AP000347.4, KRT18P31, RP11-458F8.1, DEPDC7, CYP27C1, FARSA, CTD-2194F4.2, RP4-756H11.5,
NAIF1, MTCO2P27, MRPS14, CDH15, AC017078.1, CTD-2347I17.1, PARS2, EIF4A1P1, RP11-1085N6.1, PRDM10, CH17-262O2.2, RP11-232D9.1, COMMD9, UTP14A, PSMB4, TMEM219, PISD, NAGK, C1orf174, RP11-365D23.4, LIX1L, ZNF133, ZNF317, PARL, PMS2P6,
KB-1205A7.1, AIMP2, RPL35P9, COG7, FDX2, CHST14, MLF2, GLMP, APRT, ANKRD16, SLC4A8, MEA1, LAMTOR3, HAX1, CTAGE8, NDUFAF3, NTMT1, ZNF394, PAK1IP1, RP11-380G5.3, NDUFA13, ISL1, RP11-193H5.7, AC021876.4, LSM10,
MT1HL1, NHP2, AC004158.1, TRBJ2-3, ALG5, SENP2, NDUFB8, CDK11A, MGLL, SF3B5, NDUFA7, NELFCD, SMARCD3, ACTL11P, AARSD1, UTP20, PNKD, AC109829.2, MRPL34, NDUFV2P1, ERI3, NDUFV2, RP11-548K12.6, FKBP11, FRMD8P1,
TMEM11, PLAUR, UQCC3, SEC61B, NDUFC1, EMG1, RP11-397G5.2, RANGRF, COX4I1, G6PC1, UXT, CHCHD5, ACSM5P1, CCDC107, DNAJA1P2, COPZ1, PTRHD1, HSPA8P4, ERAL1, ING4, CISD3, MED11, PSMB6, COX7A2P2, ASB13,
SNRPD3, SARNP, EXOSC4, GNG5, SAMD14, NDUFB10, COX17P1, BTF3L4P2, MRPL33, RAB40A, MAPK12, BOLA3, SLC25A32, MRPL14, EPOR, NDUFS8, ZNF135, OVCA2, CIDECP1, LSM2, COA4, ARIH2, MRPS18A, SAP30BP, WRAP73,
MIEN1, LRRC42, TOMM5, BLOC1S1, POLR2I, MVB12A, RPS15P5, AL022067.1, GSTK1, PRAF2, RPL36AL, SDHD, RNASEK, ARSG, SOD1, MRPL55, MRPL53, FAM156A, OST4, LAMTOR1, RFXANK, RP11-364B6.2, AC027612.6, MRPS21, PMS2P10,
UQCR11, COX5B, AP000797.1, MISFA, RP11-260N14.1, MRPS33, SLC20A1, HMGB1P13, IDH3G, SLIRP, NUDT5, UQCRQ, WDR83OS, AC140076.1, C19orf53, STX3, FAM217B, CIAO2B, USP15, AC066615.1, RNF7, COX8A, AC094019.4, CHCHD1, NUDT16L1,
TMEM208, CSNK2B, NUDT1, TMA7, SS18L2, MRPL36, AC020983.5, NDUFB7, NDUFS6, AK1, SDHB, ACP1, PPARA, NDUFA2, OR8S1, UBXN1, EIF3I, PCDHGB4, RTL8A, RPL7AP33, DGUOK, ATOSB, AC024592.12, HSD11B1L, RARS2,
COX14, HOXC11, CISD2, CUTA, AC243945.1, NANOS1, COQ5, CHURC1-FNTB, COPS7A, NDUFA3, COX6A1, NKIRAS2, MRGBP, SIVA1, COA3, FOXC2, BSCL2, LMNTD1, KRI1, RASSF4, GPX4, UQCC2, GPN3, MRPS7, NOP16,
TMEM258, PSMB5, FIBP, CHRNA3, PMM2, ARL3, RP11-159F24.2, ZNF576, AKAP7, SPART, SYNJ2BP-COX16, RP11-231P20.2, TPI1, RP11-49K24.6, RP11-234A1.1, NME1, PARK7, PRR23C, UQCR10, PCBD1, HIGD2A, UBL7, SMIM20, ORAI3, ENTPD6
